microRNA set: lymphangiogenesis
Species: Homo sapiens
Database: miEAA, miRPathDB GO Biological process mature

microRNAs (6):
- hsa-miR-128-1-5p
- hsa-miR-128-2-5p
- hsa-miR-138-5p
- hsa-miR-141-3p
- hsa-miR-302b-5p
- hsa-miR-302d-5p
